Organism: Sus scrofa
Source: Gene Ontology annotations
Aspect: molecular function
Evidence codes: IEA electronic annotation

Genes annotated directly (2):
- LIN7A (lin-7 homolog A, crumbs cell polarity complex component): enables, IEA
- LIN7C (lin-7 homolog C, crumbs cell polarity complex component): enables, IEA

GO term: L27 domain binding
Binding to a L27 domain of a protein. L27 is composed of conserved negatively charged amino acids and a conserved aromatic amino acid. L27 domains can assemble proteins involved in signaling and establishment and maintenance of cell polarity into complexes by interacting in a heterodimeric manner.
Identifier: GO:0097016
Parent terms: is a protein domain specific binding
